BMPR1B (bone morphogenetic protein receptor type 1B)
Homo sapiens, KEA3, STRING library

Content: functional partners from STRING

Associated proteins (1451):
TWIST1, DVL1, LEFTY2, PECAM1, LGALS4, TNK2, UGP2, YWHAH, SPAG6, GRK4, SKOR1, CREBBP, PDP1, TNFSF11, STK11, BMPR2, SOX9, FKBP10, OLIG1, TP53, TUFT1, RHOU, UBE2D1, DNMT3A, RARA,
ERAS, PTPRK, TAF7, LRRN3, PPP2R2C, INSRR, ILKAP, SCRIB, AMHR2, PDGFRB, TMEM184B, BMP3, FZD6, HGS, SHC2, CRB2, TRIM23, CYTIP, PEG10, OLIG2, PTPRN2, TGFBR3, BMP15, COL2A1, GRAP2,
NR1H2, MAP2K1, ITGB8, IGF2, RAB4A, RAP1A, ITGA9, FGF2, SMARCC1, SLC2A3, PROM1, AMMECR1, BIRC3, ZNF618, PIM3, PDLIM7, ACSL4, PRDM13, COL1A2, SFRP4, SNX6, ESR2, TECRL, CTNNB1, CDH2,
MYO10, PRAM1, SMOC1, MAP3K6, SOX5, VAX1, RHOJ, NUDT11, LRP5, NCOA3, DICER1, EDN1, FNDC1, EGFR, KDM5A, LAPTM4A, HELZ2, TSC22D4, VAV3, MAPK15, KLHDC2, ZFYVE16, PASK, INPPL1, RUNX3,
LRRC20, WNT9B, PI4KB, PAK2, DKK3, TMEM184C, PIK3CD, PRRX2, DLL1, NFKB1, CDK4, MOSPD1, SLC11A2, USP15, LRIT3, B2M, CDKN2A, SMAD3, LRIG2, HSD3B1, SKI, FMNL3, HAMP, ARHGAP20, PPP4C,
HIF1A, MAP2K2, PPP2R5D, EFNA5, SLITRK6, CYP11A1, IFT56, FOS, PARD6G, NANOS3, CORO6, PITX2, ACTR2, BAMBI, CLIP4, HERC5, SLC37A2, H3-7, BMPER, FAT4, ID4, GATA3, SMC1B, KIF2B, UBE2K,
ITSN2, PDLIM5, BMP7, UBE2N, MEIS1, TNS1, ALG1, REP15, PIK3CA, ATCAY, SKOR2, TJP3, FGF8, MINK1, RAF1, PLCB1, MYOD1, ANK3, BMI1, COL1A1, TWSG1, RHOH, SHH, TSSK6, PTPN9,
MAP2K5, DIRAS1, KAT2B, MGP, FGF3, BDNF, KDM6A, DLX1, LRIG3, MIB2, IGSF1, ALB, PPP3CC, APC, RAB2A, COL11A1, RASD1, DSTN, SPRY2, EZH2, PPM1B, AMH, KLF4, TMPRSS6, RRAS2,
BIRC6, MAP3K3, CDX2, ITGA2, TGFB3, PAPLN, DHH, RERG, CBLC, FLT4, PTPN5, BMPR1A, IPO11, TGFB1, GREM2, FMOD, PTPRG, PLCH2, FKBP2, RGS14, STK32B, PTPRC, NOG, UBE2D3, KCNJ3,
BMP2, ESR1, ISL1, EP300, LOC102724560, CD68, KCP, PPM1N, VASP, TFR2, UBE2B, FHL3, SASH1, CORO2A, CASP3, TRPC4, RHOD, CDH1, CECR2, DAND5, RALGPS1, PCDH17, TNKS, TLR3, PRKN,
NKX2-5, YWHAG, RPS19, FZD2, GPC1, IBSP, TLL1, ARF6, DOK5, OTX2, NOTCH2, SIX2, PLCG1, FDPS, KIF1B, SFN, CSMD1, TLR2, FOXA2, PTPN7, NR2F1, PLCB3, FKBP4, ERFE, GDNF,
PTPRM, MAB21L1, ID1, CNTF, EDNRB, UCK1, HACE1, RERE, CLDN11, TAF7L, ARAP3, TLL2, NUMBL, TLX2, RND1, GAPDH, IHH, EEF1A1, SMC1A, UQCC1, ETNK2, SHC3, PCDHGA10, RAB14, NME8,
MAPK12, CTDNEP1, KMT2A, SCN4A, PHACTR2, DERL2, KITLG, BIRC7, NEDD4, CD4, TXNIP, OR2M5, LMX1A, HNF4A, PIK3CB, SPRY1, SLC37A1, RXFP1, FZD7, BIRC2, LNX1, MEF2B, CHD1, INHBC, CERS1,
RAD51C, FZD1, XIAP, PPP1R12B, SOX8, PPP2R5A, ALG1L1P, KIF16B, IGHV3-11, PLCE1, SHROOM3, PIK3R1, WNT5B, TMEM184A, FGF4, GPC3, PPP1CB, TRPC1, IRS1, CPE, RGS7, ONECUT1, PPP2CB, HSPBP1, KIF5C,
FMNL2, VAPA, ZNF428, BARX1, POU5F1, UBE2C, FYRD1, RHOB, PDPK1, TRIB3, TGFBI, TGFB2, RPL19, RNF150, KAT2A, LTBP1, CLGN, SMURF1, PAG1, SPP1, RAB42, TJP1, ETNK1, SAMD5, RAB2B,
SH2D1B, PITX1, RAB25, UAP1, PTPRZ1, GDF2, RIT1, RALA, HFE, APC2, UCMA, GPM6A, NIPA2, RPS6KC1, SFRP5, RHOBTB1, ANKRD1, FRAT1, PARD3, TRPC3, FAM174C, NOTCH1, DNAAF1, DOK7, FGF12,
FKBP3, ANKRD23, ACVR1, MAGI3, RHOT2, PRKDC, ARL15, KMT2C, NEUROG1, TRAF6, SSH3, DIABLO, STRN3, VPREB1, RGS19, KLF9, PTPN2, KDM6B, ITPKB, ZEB2, NEO1, RBM28, GSC, FOXJ1, GRB2,
FEZF2, MYCBP2, ARRB1, FANK1, FOXH1, WNT6, COL10A1, ITGA3, UBA52, SLC11A1, ETV1, WWP1, PTGS2, FKBP1B, TNIK, NOTCH4, CORO1C, SEMA4A, IGHV3-43D, KIT, NCK2, DLX3, B4GALNT2, AXIN2, FGFR2,
PIK3R2, FSHR, UBE2D2, DOK4, LEF1, PDGFD, DDX6, SHOC2, FEM1B, LEFTY1, INHBA, DCN, MAPK11, UBE2L6, ALX4, RHOF, RAB5C, MTMR4, VAV1, ALDH1A2, SHOX2, FNBP1, SUPT6H, SUMO1, USH1C,
ARL4D, UBE2T, GRID2IP, DSPP, SHOX, DLX5, ARL11, MPPED2, RHEB, GRAPL, UBE2A, IGDCC3, SMAD7, LNX2, RAB8A, PTPN1, KIF3A, TBX2, ZIC2, CRK, THBS1, GH1, NLK, TNS2, ZFYVE19,
SERPINE1, RHOV, OTUB1, CEBPB, RAP2B, SMARCAD1, INPP5J, MAPK4, PTPN12, NF1, GLIS1, SYNJ2BP, CORO1A, LPCAT2, PPM1L, HEY1, SMAD6, INS-IGF2, INHBE, PPP5D1P, DIRAS2, DLX6, RERGL, PRKAA2, AHSG,
CYP19A1, HOXA3, PAFAH1B1, SFTPC, PLAGL1, MOSPD3, KCNK3, AGRN, PLCH1, TGFBR1, MMP9, NIPAL1, RNF141, PBX1, PDZK1, GYS2, EREG, RBPJ, FOXA1, PHACTR3, AGO1, FZD3, LRGUK, CAMK2B, CASKIN2,
TRPC5, THY1, FZD10, STK36, KLF11, SP7, PLCG2, GATA2, REM1, GATA1, ACTG1, RGMA, CDKN2B, BMP1, GDF5, FGF10, CSNK2B, HOXA13, E2F5, PTPRT, MYO9A, DKK2, CDH5, RAB39A, RAB11B,
PPP3CB, ACTR1A, PARD3B, HJV, MAP2K7, KDR, ITGB6, FKBP15, RASL12, FRZB, GDF9, FMN1, SSH1, ERBB4, E2F2, DOK3, ITGB3, E2F6, PPP2CA, RHOBTB3, PTPN23, MEPE, PPP1CA, ARL8B, RICTOR,
EIF4EBP3, HSPH1, PLCL1, CLIC1, PTPN13, SHANK2, TRPS1, RHEBL1, DYNLT1, HES1, LRRC69, PLCD3, IDS, PPP2R5C, CHRDL1, KATNAL1, CALM1, KIF5A, WNT3A, CUL2, WNT10A, SMAD1, ARL16, NANOG, KIF1A,
MAPK14, RPS6KA6, LRRC4C, KIF2A, NCKAP1, SMO, ROR2, SASH3, FMNL1, UBE2W, GIPC1, ARFGEF2, MBD5, DVL2, ALK, WNT2B, HSPG2, UBE2E1, WDR81, TAGAP, PKM, CDC34, FGFR4, PLCB2, TESMIN,
FOXO1, PAK1, CDC42, HOXD13, CADM1, PAX6, PHAX, ZNF302, HSP90AB1, LHCGR, LIMK1, IRS2, ENG, FBN1, PTPRR, DCC, UBE3A, GDF6, HS3ST1, RPS10, SHANK1, FKBP5, MSX1, MTMR3, RAD51D,
TBX4, FGF9, HNRNPK, PDZD11, RPL7, KCNJ9, BMP8A, INPP5B, KIF5B, UBE2U, PARD6B, ARL4A, RGS9, FIGN, BMP8B, RGS1, CDH15, MRAP, POSTN, CDH17, DACT1, WNT3, E2F3, CAV1, IGF1,
CDH11, FSTL5, ASCL1, MAPK3, GFAP, ITGAV, PP2D1, GYS1, PPM1D, PPM1K, ABCG2, UBE2L3, FKBP1C, SRGAP2C, RHOT1, WNT7B, DLK1, UBE2I, ABI1, INPP5E, RGS17, PTPRA, RGS18, GNAO1, ERBB2,
ACAN, CORO2B, EFNA4, BUB1B-PAK6, RPL35A, SNAI1, PIK3CG, DUSP2, PTPN3, ROBO2, NIPAL4, ZNF622, EGF, WNT11, ZFYVE1, ERBB3, RGS13, ABI3, RPL10L, ARL8A, UBR2, UBE2D4, CALM3, DOK2, GRAP,
TBKBP1, PLCD1, PEX19, CD44, DNMT1, RIT2, RPL10, PAX3, DAAM2, FMN2, SKIL, CTBP1, STAT5A, BRAF, CHKA, IL16, SIX3, HEPACAM, RALB, STRN, NIPA1, CHMP2B, DKK1, PTCH1, VEGFA,
UBE3B, MSTN, HEY2, TP53RK, ANKRD17, EYA4, HPRT1, DOK6, HAS2, TMED10, CC2D1B, RGS2, STK40, PPP5C, WNT16, TLR4, ARL10, MRAS, NEUROD1, CYP17A1, KCNJ8, CSH2, MAB21L2, TSKU, EYS,
SMURF2, LRIT1, PTPRE, NOTCH2NLA, RGS12, ZFYVE9, ERBIN, KCNJ2, STAMBP, SPRY4, PTPRQ, SRGAP1, SNX16, STAT1, UCK2, ATF7IP, TAB1, PPP6C, RNF13, EFNB1, LPCAT1, FBN3, OCRL, UAP1L1, PIM2,
ARL5A, POU3F1, DIRAS3, NODAL, CRABP1, KMT2D, CPLANE2, UMPS, INHBB, RGS4, PIM1, PPM1F, SRGAP2, ARF4, JUP, CHRD, TMEM154, PDZD2, ATOH1, PDP2, FKBP14, MAPK13, ALG2, UCKL1, G2E3,
TBR1, IRF6, GOPC, TNS3, SOX1, SOS2, DMC1, MAN2B2, TJP2, YIPF1, RHOQ, DERL3, HOXC4, IGHV3-15, NR2F2, SPAST, STK17B, IGLL5, RABL2A, GPN2, FRYL, RABGEF1, SPINK1, RGS11, RB1,
FCHSD1, CDC14B, RPL23, GRIP1, NEDD4L, MTOR, ULK4, NAP1L2, LRCH1, NHERF1, FRAT2, FZD4, ARF1, RAB5A, SGK3, A1BG-AS1, ARHGEF26, ACVRL1, FKBP8, ENAH, POTEF, NKX3-1, NIM1K, RGS6, ACVR2B,
S100B, TSSK2, WWP2, CAMK2A, MYL7, TNK1, CDH6, EVA1C, INPP5K, HOXD11, ALG11, PPM1G, PTPN14, NFIA, EYA3, CAMK2D, E2F1, ZBTB1, ACTB, DLG5, NCOR1, PPP2R5B, RRAS, NCAPG, FGF1,
OGN, ENO2, EGFLAM, DISP1, NTF4, TPRA1, NPFFR1, VDR, MAFB, INHA, AXIN1, DDX4, NBL1, WDR64, MEF2C, YAP1, RHBDL3, NANOS1, SHC4, KIF13A, LRIG1, ETS1, TRIB1, RAD51, RHOA,
PTPRO, RALGPS2, RGS3, EYA1, ITGA7, HM13, ID2, EFNB3, GDF10, FZD8, RAB5B, TPD52, DLX2, KIAA1614, SMARCA1, FREM2, SIL1, FGFR1, HUNK, PTPRF, TSSK1B, NOTCH3, PTPN4, RPL11, PDGFA,
PAX2, MYF5, TMEM215, UBE2G1, MAPK6, HSP90B1, ITGB2, UBE2E3, ITGA4, SPNS3, EFNB2, PARD6A, NR2E1, MSX2, ACVR2A, ARL5C, SFRP2, GAK, EYA2, NGF, RAC3, HOXA9, DRGX, MYC, YWHAE,
SPNS1, MATN3, CD40, TPTE2, PKLR, NUMB, MRPL16, SRGAP2B, RPS6KL1, PIGA, PDGFB, LOX, CRBN, IKZF4, PAX7, EDNRA, WNT4, ARL17A, STK32A, FKBP9, RGS8, PRKAA1, PLA2G4A, DVL3, MEF2D,
KIF24, LRRN1, PPM1E, ITGB5, FGF7, COL4A1, FZD9, PCDH10, GPC2, TSC22D1, IFNG, PPP2R3A, FZD5, FST, ITCH, BPTF, VAV2, SMAD2, FNBP1L, UBE2O, NKX2-1, NOBOX, CCNA2, BTRC, CHN1,
SLC27A4, FRS3, SMARCA5, RND2, FOXC2, CCNE1, PPP1CC, HECTD2, PLEC, PTPRN, DAAM1, PPP3CA, CSH1, NCALD, FKBP1A, EFNA3, RGMB, MAPK8, PTEN, IRS4, TGFBR2, LHX2, CCN2, PAK5, ITPKC,
PTCH2, RBL1, MELK, TF, SOX2, OCLN, CC2D1A, BMP10, CBLB, ANGPT1, DUSP4, CBL, PPM1A, HERC3, SLC16A13, PTPN20, RASL10B, MMP13, KRAS, PTPRB, RAP2A, YWHAZ, MAP4K4, FRS2, PPEF1,
KIF2C, TRPC6, PAK4, RGS21, JAG1, EFNA1, SFRP1, MPDZ, RASL11B, PAX9, RFXANK, PPTC7, GRIP2, RBL2, BMP4, TAB2, SMARCC2, CD55, HES5, VGLL2, FOXD3, DOK1, UBE2E2, TSSK4, JUN,
RHOC, RAC1, HSPA8, FSTL4, SORL1, DMRT1, SMOC2, MAP3K7, SLITRK5, RND3, FRMPD2, MAP1B, LIN28A, QSOX2, ARF5, AZI2, RAP1B, GATA4, RAC2, LONRF2, YWHAQ, ARL1, NHERF4, TRIP10, HOXA11,
PPP2R3B, BMP5, GDF15, CORO1B, AASDH, IGFBPL1, FN1, FGFR3, NCAM1, STAT3, YWHAB, PAEP, SYNPO2, INPP5D, RHOG, RASD2, PGR, PDZD7, SHC1, TFRC, ID3, SYNJ1, DERL1, PCDH9, OS9,
PALS1, KLF10, ANKS1B, MAPK1, LIF, SELENON, ERLEC1, ESPN, TWIST2, SOX10, SMAD5, ANKHD1, TBX20, WASL, NHERF2, GREM1, FURIN, ITGB7, CRKL, PAK3, TMEM183A, WNT5A, MLLT3, USP32, RGS5,
SLC27A1, RAB8B, TNF, BGN, MIB1, EIF4B, JAG2, ZBTB16, PTPN18, GLI3, GLI2, HRAS, CXCR4, MYSM1, UNC5C, PTHLH, RGS20, ABI2, RAB12, PLCD4, SH2D1A, ATR, UBE2Z, TSSK3, SPAG8,
ACP5, HSP90AA1, MEIS2, NR1H3, VAPB, WNT7A, GNRH1, CUL5, STK32C, GEM, RAB4B, MIXL1, RORB, FSHB, SMAD4, CER1, ALPL, AR, RAB39B, DROSHA, GDF3, PTPN22, PPP1R15A, TRIB2, SSH2,
KLKB1, NEUROD2, NKX3-2, PDZRN4, PLCL2, PDZRN3, TGIF1, ARAF, PIDD1, UBE2J1, ATXN2, RGS16, SKP1, FOXG1, KCNJ6, FCHSD2, FKBP11, XPO5, CRB1, PTPN6, SPNS2, ROS1, MYL10, ITGB1, RAP2C,
PPP2R3C, SBF2, CRIPTO, NCK1, RGS10, DNAJC27, PPT1, LRIT2, TRAF7, WNT1, PLCB4, LAPTM4B, RESP18, PARVG, GATA5, SLIT3, NCKAP1L, CEBPD, STAT5B, CSHL1, CHD7, TRAP1, ARL3, FGF18, ACTR1B,
PTPRD, NANOS2, EMX2, FKBP6, ANK2, LMBR1, ARL4C, SOSTDC1, UBR1, CFL1, GOLGA7, GH2, SRGAP3, GPC4, ITGA6, WNT9A, GATA6, ARF3, CD34, FOXP2, FLT1, PTPRS, CHKB, CFL2, NUS1,
FSTL1, MYO9B, WNT2, UNCX, SLF1, REM2, RASL11A, FOXP4, GDF7, EFNA2, PPP2R5E, KIF26A, NTF3, HIVEP1, ATAD2B, WHRN, RXFP2, MAP3K15, ARL9, MAP3K5, KLC1, ARL5B, PLCZ1, NRAS, CHRDL2,
PODN, IL6ST, SDHA, NPM1, RASL10A, BGLAP, GPC6, GPC5, CCNE2, RXRA, PTPN21, TAMALIN, VPS35, GDF1, LRRC7, IL6, RUNX2, ARL6, LRRC1, ZIC1, PRRX1, PRTG, SHROOM2, SIX1, ALG1L2,
RAB11A, TEK, MEF2A, RHOBTB2, PDHA2, SNAI2, ANKH, ACSL3, FOXC1, PTPRH, SOST, FBXO32, BMP6, FOXL2, IGFBP5, ARL17B, FKBP7, EIF4EBP2, CAP2, WAS, SPART, IGDCC4, CNTFR, XRCC3, ARL13B,
TBX3, MAPK7, ANKRD37, SMAD9, PHLPP2, RRAD, CALB2, INS, CASK, HTR3E, ATXN2L, GLI1, PROX1, PTPRJ, IGHV4-38-2, SAMSN1, UBE2R2, LHX8, ARL14, RABL2B, GDF11, FGF13, NES, SLC27A6, UBE2S,
PTPRU, FOXO3, ITSN1, KIF26B, BAZ2A, PRDM6, PDGFRA, WNT10B, PATJ, IL1B, MNMIP1, TNKS2, EDARADD, SOX6, PPEF2, ASPN, ARHGAP4, RAD51B, PTPN11, KLC4, PIK3R3, LMBR1L, SYNJ2, PENK, TNS4,
E2F4
